Gene list: MTOR-AS1
Species: Homo sapiens
Database: Enrichr library lncHUB lncRNA Co-Expression
Set type: genes whose expression correlates most with the named gene across public RNA-seq samples
Resource: https://amp.pharm.mssm.edu/lnchub/

Genes (100):
- ADNP2 (ADNP homeobox 2)
- AGO1 (argonaute RISC component 1)
- ANAPC1 (anaphase promoting complex subunit 1)
- ANKRD17 (ankyrin repeat domain 17)
- ANKRD52 (ankyrin repeat domain 52)
- AQR (aquarius intron-binding spliceosomal factor)
- ARID1A (AT-rich interaction domain 1A)
- ASXL2 (ASXL transcriptional regulator 2)
- B3GALNT2 (beta-1,3-N-acetylgalactosaminyltransferase 2)
- BIRC6 (baculoviral IAP repeat containing 6)
- BLTP3A (bridge-like lipid transfer protein family member 3A)
- CAD (carbamoyl-phosphate synthetase 2, aspartate transcarbamylase, and dihydroorotase)
- CCDC18 (coiled-coil domain containing 18)
- CEP104 (centrosomal protein 104)
- CEP85 (centrosomal protein 85)
- CHAMP1 (chromosome alignment maintaining phosphoprotein 1)
- CHD8 (chromodomain helicase DNA binding protein 8)
- CLSPN (claspin)
- CNOT1 (CCR4-NOT transcription complex subunit 1)
- CSNK2A3 (casein kinase 2 alpha 3)
- CYB5R5 (cytochrome b5 reductase 5 (putative))
- DCAF1 (DDB1 and CUL4 associated factor 1)
- DDI2 (DDI proteasomal shuttling factor 2)
- EIF3A (eukaryotic translation initiation factor 3 subunit A)
- EMC1 (ER membrane protein complex subunit 1)
- EP300 (EP300 lysine acetyltransferase)
- EP400 (E1A binding protein p400)
- EYA3 (EYA transcriptional coactivator and phosphatase 3)
- FBXL18 (F-box and leucine rich repeat protein 18)
- FOXO3B (forkhead box O3B)
- GCN1 (GCN1 activator of EIF2AK4)
- GNAT2 (G protein subunit alpha transducin 2)
- GNL3L (G protein nucleolar 3 like)
- HARBI1 (harbinger transposase derived 1)
- HCFC1 (host cell factor C1)
- HEATR5B (HEAT repeat containing 5B)
- HTT (huntingtin)
- HUWE1 (HECT, UBA and WWE domain containing E3 ubiquitin protein ligase 1)
- INCENP (inner centromere protein)
- INO80 (INO80 complex ATPase subunit)
- KIAA0586 (KIAA0586)
- KLHL11 (kelch like family member 11)
- KLHL18 (kelch like family member 18)
- KMT2D (lysine methyltransferase 2D)
- KPNA6 (karyopherin subunit alpha 6)
- LUZP1 (leucine zipper protein 1)
- LZIC (leucine zipper and CTNNBIP1 domain containing)
- MDN1 (midasin AAA ATPase 1)
- MGA (MAX dimerization protein MGA)
- MTOR (mechanistic target of rapamycin kinase)
- NOL9 (nucleolar protein 9)
- NSD1 (nuclear receptor binding SET domain protein 1)
- NUP153 (nucleoporin 153)
- NUP205 (nucleoporin 205)
- NUP98 (nucleoporin 98 and 96 precursor)
- PBRM1 (polybromo 1)
- POLR1A (RNA polymerase I subunit A)
- POMK (protein O-mannose kinase)
- PRDM10 (PR/SET domain 10)
- PRKDC (protein kinase, DNA-activated, catalytic subunit)
- PRPF8 (pre-mRNA processing factor 8)
- PRR14L (proline rich 14 like)
- PUM1 (pumilio RNA binding family member 1)
- RAD54L2 (RAD54 like 2)
- RBM15 (RNA binding motif protein 15)
- RNF111 (ring finger protein 111)
- RREB1 (ras responsive element binding protein 1)
- SAP130 (Sin3A associated protein 130)
- SLC35E2A (solute carrier family 35 member E2A (pseudogene))
- SNRNP200 (small nuclear ribonucleoprotein U5 subunit 200)
- SON (SON DNA and RNA binding protein)
- SPEN (spen family transcriptional repressor)
- SRCAP (Snf2 related CREBBP activator protein)
- SRRM1 (serine and arginine repetitive matrix 1)
- STX17 (syntaxin 17)
- TAF1L (TATA-box binding protein associated factor 1 like)
- TGFBRAP1 (transforming growth factor beta receptor associated protein 1)
- TMPPE (transmembrane protein with metallophosphoesterase domain)
- TRAPPC10 (trafficking protein particle complex subunit 10)
- TSGA13 (testis specific 13)
- TSNAX-DISC1 (TSNAX-DISC1 readthrough (NMD candidate))
- UBE4B (ubiquitination factor E4B)
- UBIAD1 (UbiA prenyltransferase domain containing 1)
- UBR4 (ubiquitin protein ligase E3 component n-recognin 4)
- UGGT1 (UDP-glucose glycoprotein glucosyltransferase 1)
- URB1 (URB1 ribosome biogenesis factor)
- URB2 (URB2 ribosome biogenesis homolog)
- USF3 (upstream transcription factor family member 3)
- USP24 (ubiquitin specific peptidase 24)
- USP48 (ubiquitin specific peptidase 48)
- ZBED4 (zinc finger BED-type containing 4)
- ZFP91-CNTF (ZFP91-CNTF readthrough (NMD candidate))
- ZFYVE26 (zinc finger FYVE-type containing 26)
- ZNF142 (zinc finger protein 142)
- ZNF236 (zinc finger protein 236)
- ZNF609 (zinc finger protein 609)
- ZNF805 (zinc finger protein 805)
- ZNF81 (zinc finger protein 81)
- ZRANB3 (zinc finger RANBP2-type containing 3)
- ZSCAN20 (zinc finger and SCAN domain containing 20)
